Organism: Homo sapiens
Source: Probes & Drugs

Targets (14):
- EFNA1 (ephrin A1): biochemical pActivity 5.69
- EPHA1 (EPH receptor A1): inhibitor; biochemical pActivity 5.64
- EPHA2 (EPH receptor A2): inhibitor; biochemical pActivity 5.68; cellular pActivity 5.11
- EPHA3 (EPH receptor A3): inhibitor; biochemical pActivity 5.6
- EPHA4 (EPH receptor A4): inhibitor; biochemical pActivity 5.57
- EPHA5 (EPH receptor A5): inhibitor; biochemical pActivity 5.62
- EPHA6 (EPH receptor A6): inhibitor; biochemical pActivity 5.82
- EPHA7 (EPH receptor A7): inhibitor; biochemical pActivity 5.68
- EPHA8 (EPH receptor A8): inhibitor; biochemical pActivity 5.82
- EPHB1 (EPH receptor B1): inhibitor; biochemical pActivity 5.42
- EPHB2 (EPH receptor B2): inhibitor; biochemical pActivity 5.42
- EPHB3 (EPH receptor B3): inhibitor; biochemical pActivity 5.36
- EPHB4 (EPH receptor B4): inhibitor; biochemical pActivity 5.36
- EPHB6 (EPH receptor B6): inhibitor; biochemical pActivity 5.24

Compound: ST6GAL1-IN-1
